mzf1
Homo sapiens, Harmonizome dataset GeneRIF Biological Term Annotations

myeloid zinc finger 1.  (NCBI Entrez Gene Database, 7593)

Set type: biological term
Association: gene-biological term associations from literature-supported statements describing functions of genes
Measurement: association by literature curation

Genes (17):
FHL3, MZF1, SP1, PIK3R3, FGF2, PADI1, SERPINA3, AXL, MMP2, ST6GALNAC4, LDOC1, MS4A2, TNF, PRKCA, CDH2, GAPDH, ELK1
